# PMC6131564 F3

Organism: Homo sapiens
Source: Enrichr library PFOCR Pathways 2023
Set type: genes read from a pathway figure of a published paper
Resource: https://pfocr.wikipathways.org/

Genes (9):
FGR, GNB2, UBXN8, MAL, SHC2, NRAS, MAP2K1, GRB2, GNB5

Study: PMC6131564
